Organism: Homo sapiens
Source: miEAA, MNDR precursor

microRNAs (549):
hsa-mir-1202, hsa-mir-1299, hsa-mir-147b, hsa-mir-17, hsa-let-7b, hsa-mir-136, hsa-mir-299, hsa-mir-610, hsa-mir-32, hsa-mir-3130-2, hsa-mir-1246, hsa-mir-1181, hsa-mir-490, hsa-mir-197, hsa-mir-124-1, hsa-mir-187, hsa-mir-1233-1, hsa-mir-155, hsa-mir-1290, hsa-mir-647, hsa-mir-200a, hsa-let-7a-2, hsa-mir-571, hsa-mir-30d, hsa-mir-1236,
hsa-mir-648, hsa-mir-202, hsa-mir-1231, hsa-mir-208a, hsa-mir-138-1, hsa-mir-572, hsa-mir-98, hsa-mir-662, hsa-mir-378c, hsa-mir-330, hsa-mir-31, hsa-mir-654, hsa-mir-1224, hsa-mir-449a, hsa-let-7i, hsa-mir-384, hsa-mir-100, hsa-mir-24-1, hsa-mir-522, hsa-mir-605, hsa-mir-519e, hsa-mir-584, hsa-mir-378d-2, hsa-mir-550a-2, hsa-mir-561,
hsa-mir-218-2, hsa-mir-194-2, hsa-mir-499a, hsa-mir-519b, hsa-mir-550b-2, hsa-mir-615, hsa-mir-205, hsa-mir-218-1, hsa-let-7e, hsa-mir-34b, hsa-mir-337, hsa-mir-422a, hsa-mir-602, hsa-mir-9-1, hsa-mir-544a, hsa-mir-1275, hsa-mir-331, hsa-mir-938, hsa-mir-494, hsa-mir-181b-2, hsa-mir-633, hsa-mir-378f, hsa-mir-1972-1, hsa-mir-628, hsa-let-7f-1,
hsa-mir-383, hsa-mir-663b, hsa-mir-1302-8, hsa-mir-516b-2, hsa-mir-34a, hsa-mir-598, hsa-mir-1303, hsa-mir-1293, hsa-mir-371a, hsa-mir-484, hsa-mir-328, hsa-mir-1302-3, hsa-mir-1247, hsa-mir-376a-1, hsa-mir-1-2, hsa-mir-489, hsa-mir-302b, hsa-mir-503, hsa-mir-593, hsa-mir-361, hsa-mir-208b, hsa-mir-105-1, hsa-mir-517a, hsa-mir-509-2, hsa-mir-429,
hsa-mir-935, hsa-mir-377, hsa-mir-15b, hsa-mir-432, hsa-mir-365a, hsa-mir-146a, hsa-mir-493, hsa-mir-1-1, hsa-mir-548d-1, hsa-mir-26b, hsa-mir-1180, hsa-mir-592, hsa-mir-641, hsa-mir-144, hsa-mir-301b, hsa-mir-128-1, hsa-mir-148b, hsa-mir-223, hsa-mir-1179, hsa-mir-130a, hsa-mir-1305, hsa-mir-200b, hsa-mir-622, hsa-mir-518f, hsa-mir-582,
hsa-mir-92a-1, hsa-mir-659, hsa-mir-664a, hsa-mir-320b-2, hsa-mir-370, hsa-mir-663a, hsa-mir-500b, hsa-mir-95, hsa-mir-145, hsa-mir-548d-2, hsa-mir-1301, hsa-mir-450b, hsa-mir-186, hsa-mir-320a, hsa-mir-93, hsa-mir-517c, hsa-mir-9-2, hsa-mir-500a, hsa-mir-577, hsa-mir-103b-2, hsa-mir-514a-2, hsa-mir-744, hsa-mir-451b, hsa-mir-16-1, hsa-mir-450a-1,
hsa-mir-1827, hsa-mir-30c-2, hsa-mir-345, hsa-mir-514a-3, hsa-mir-153-2, hsa-mir-519a-2, hsa-mir-509-1, hsa-mir-425, hsa-mir-508, hsa-mir-619, hsa-mir-583, hsa-mir-7-3, hsa-mir-1285-1, hsa-mir-1256, hsa-mir-190b, hsa-mir-1302-2, hsa-mir-1322, hsa-mir-142, hsa-mir-525, hsa-mir-150, hsa-mir-933, hsa-mir-550b-1, hsa-mir-873, hsa-mir-92a-2, hsa-mir-513b,
hsa-mir-1260a, hsa-mir-105-2, hsa-mir-1302-7, hsa-mir-505, hsa-mir-378b, hsa-mir-140, hsa-mir-302e, hsa-mir-378e, hsa-mir-211, hsa-mir-552, hsa-mir-124-3, hsa-mir-513a-2, hsa-mir-204, hsa-mir-765, hsa-mir-636, hsa-mir-1302-6, hsa-mir-1286, hsa-mir-521-2, hsa-mir-23a, hsa-mir-3179-3, hsa-mir-302d, hsa-mir-658, hsa-mir-24-2, hsa-mir-320d-2, hsa-mir-569,
hsa-mir-922, hsa-mir-2861, hsa-mir-1323, hsa-mir-181a-2, hsa-mir-498, hsa-mir-513a-1, hsa-mir-29a, hsa-mir-671, hsa-mir-1183, hsa-mir-7-2, hsa-mir-378d-1, hsa-mir-30c-1, hsa-mir-302f, hsa-mir-451a, hsa-mir-191, hsa-mir-519a-1, hsa-mir-650, hsa-mir-519d, hsa-mir-297, hsa-mir-133b, hsa-mir-526b, hsa-mir-1302-5, hsa-mir-338, hsa-mir-378g, hsa-let-7g,
hsa-mir-526a-1, hsa-mir-520h, hsa-mir-181d, hsa-mir-760, hsa-mir-548a-1, hsa-mir-103a-1, hsa-mir-621, hsa-mir-516b-1, hsa-mir-210, hsa-mir-199b, hsa-mir-657, hsa-mir-106b, hsa-mir-617, hsa-mir-320c-2, hsa-mir-146b, hsa-mir-520a, hsa-mir-574, hsa-mir-512-1, hsa-mir-30e, hsa-mir-135a-1, hsa-mir-25, hsa-mir-515-2, hsa-mir-20b, hsa-mir-19b-2, hsa-mir-452,
hsa-mir-629, hsa-mir-504, hsa-mir-767, hsa-mir-1471, hsa-mir-1302-1, hsa-mir-127, hsa-mir-596, hsa-mir-300, hsa-mir-335, hsa-mir-101-2, hsa-mir-501, hsa-mir-1909, hsa-mir-29b-1, hsa-mir-1233-2, hsa-mir-455, hsa-mir-548c, hsa-mir-1469, hsa-mir-149, hsa-mir-627, hsa-mir-630, hsa-mir-1249, hsa-mir-107, hsa-mir-151a, hsa-mir-378i, hsa-mir-675,
hsa-mir-1266, hsa-mir-520c, hsa-mir-520f, hsa-mir-1273c, hsa-mir-28, hsa-mir-374b, hsa-mir-194-1, hsa-mir-106a, hsa-mir-212, hsa-mir-518a-1, hsa-mir-518a-2, hsa-mir-193a, hsa-mir-329-1, hsa-mir-487a, hsa-mir-192, hsa-mir-513c, hsa-mir-488, hsa-mir-376a-2, hsa-mir-365b, hsa-mir-382, hsa-mir-9-3, hsa-mir-423, hsa-mir-92b, hsa-mir-320d-1, hsa-mir-532,
hsa-mir-515-1, hsa-mir-195, hsa-mir-221, hsa-mir-544b, hsa-mir-185, hsa-mir-640, hsa-mir-3130-1, hsa-mir-718, hsa-mir-20a, hsa-mir-431, hsa-let-7a-1, hsa-mir-196b, hsa-mir-758, hsa-mir-516a-1, hsa-mir-523, hsa-mir-34c, hsa-mir-614, hsa-mir-485, hsa-mir-346, hsa-mir-3148, hsa-mir-301a, hsa-mir-339, hsa-mir-941-4, hsa-mir-217, hsa-mir-4257,
hsa-mir-521-1, hsa-mir-548a-3, hsa-mir-296, hsa-mir-410, hsa-mir-3179-1, hsa-mir-10a, hsa-mir-363, hsa-mir-491, hsa-mir-182, hsa-mir-526a-2, hsa-mir-372, hsa-mir-19b-1, hsa-mir-30a, hsa-mir-524, hsa-mir-133a-2, hsa-mir-766, hsa-mir-215, hsa-mir-668, hsa-mir-323b, hsa-mir-612, hsa-mir-3940, hsa-mir-181a-1, hsa-let-7a-3, hsa-mir-941-1, hsa-mir-3151,
hsa-mir-599, hsa-mir-2355, hsa-mir-320b-1, hsa-mir-135a-2, hsa-mir-362, hsa-mir-520d, hsa-mir-1258, hsa-mir-129-1, hsa-mir-367, hsa-mir-22, hsa-mir-519c, hsa-mir-340, hsa-mir-449c, hsa-mir-520g, hsa-mir-122, hsa-mir-23b, hsa-mir-101-1, hsa-mir-483, hsa-mir-128-2, hsa-mir-652, hsa-mir-601, hsa-mir-30b, hsa-mir-323a, hsa-mir-1915, hsa-mir-1229,
hsa-mir-143, hsa-mir-570, hsa-mir-326, hsa-mir-99a, hsa-mir-200c, hsa-mir-151b, hsa-mir-433, hsa-mir-15a, hsa-mir-874, hsa-mir-510, hsa-mir-224, hsa-mir-103a-2, hsa-mir-148a, hsa-mir-454, hsa-mir-214, hsa-mir-1234, hsa-mir-27b, hsa-mir-198, hsa-mir-520b, hsa-mir-216a, hsa-mir-518c, hsa-mir-375, hsa-mir-600, hsa-mir-378h, hsa-mir-551a,
hsa-mir-320e, hsa-mir-26a-2, hsa-mir-1207, hsa-mir-1245b, hsa-mir-1287, hsa-mir-181c, hsa-mir-374a, hsa-mir-448, hsa-mir-589, hsa-mir-153-1, hsa-mir-196a-2, hsa-mir-624, hsa-mir-203a, hsa-mir-134, hsa-mir-103b-1, hsa-mir-376c, hsa-mir-637, hsa-mir-942, hsa-mir-10b, hsa-mir-611, hsa-mir-18a, hsa-mir-409, hsa-mir-1184-1, hsa-mir-1297, hsa-mir-302c,
hsa-mir-421, hsa-mir-19a, hsa-mir-509-3, hsa-mir-324, hsa-mir-518e, hsa-mir-216b, hsa-mir-139, hsa-mir-1302-4, hsa-mir-4306, hsa-mir-141, hsa-mir-96, hsa-mir-188, hsa-mir-29c, hsa-mir-608, hsa-mir-373, hsa-mir-616, hsa-mir-3163, hsa-mir-2110, hsa-mir-154, hsa-mir-302a, hsa-mir-548b, hsa-mir-193b, hsa-mir-1227, hsa-mir-369, hsa-mir-130b,
hsa-mir-564, hsa-mir-133a-1, hsa-mir-379, hsa-mir-638, hsa-mir-183, hsa-mir-539, hsa-mir-527, hsa-mir-126, hsa-mir-21, hsa-mir-1296, hsa-mir-196a-1, hsa-mir-516a-2, hsa-mir-511, hsa-mir-514a-1, hsa-mir-129-2, hsa-mir-495, hsa-mir-595, hsa-mir-1245a, hsa-mir-545, hsa-mir-27a, hsa-mir-99b, hsa-mir-557, hsa-mir-411, hsa-mir-125a, hsa-mir-33b,
hsa-mir-542, hsa-mir-138-2, hsa-mir-125b-2, hsa-let-7c, hsa-mir-885, hsa-mir-18b, hsa-mir-222, hsa-mir-147a, hsa-mir-548a-2, hsa-mir-941-3, hsa-mir-487b, hsa-mir-298, hsa-mir-642a, hsa-mir-132, hsa-mir-190a, hsa-mir-625, hsa-mir-567, hsa-mir-660, hsa-mir-378a, hsa-let-7d, hsa-mir-492, hsa-mir-603, hsa-mir-135b, hsa-mir-3196, hsa-mir-325,
hsa-mir-7-1, hsa-mir-486-1, hsa-mir-199a-1, hsa-mir-1285-2, hsa-mir-1271, hsa-mir-591, hsa-mir-124-2, hsa-mir-632, hsa-mir-342, hsa-mir-3186, hsa-mir-708, hsa-mir-376b, hsa-mir-506, hsa-mir-502, hsa-mir-29b-2, hsa-mir-497, hsa-mir-550a-3, hsa-mir-125b-1, hsa-mir-152, hsa-mir-635, hsa-mir-575, hsa-mir-181b-1, hsa-mir-642b, hsa-mir-1228, hsa-mir-590,
hsa-mir-450a-2, hsa-mir-518b, hsa-mir-769, hsa-mir-16-2, hsa-mir-507, hsa-mir-944, hsa-mir-520e, hsa-mir-424, hsa-mir-550a-1, hsa-mir-26a-1, hsa-mir-655, hsa-mir-711, hsa-mir-3179-2, hsa-mir-512-2, hsa-mir-499b, hsa-mir-329-2, hsa-mir-661, hsa-mir-449b, hsa-mir-320c-1, hsa-let-7f-2, hsa-mir-33a, hsa-mir-646, hsa-mir-381, hsa-mir-199a-2

microRNA set: Neurilemmoma
